negative regulation of metanephric S-shaped body morphogenesis (GO:2000005)
Mus musculus, miEAA, GO Annotations indirect mature

microRNAs (3):
mmu-miR-106b-5p, mmu-miR-17-5p, mmu-miR-20a-5p
